Disease: Late-Infantile Neuronal Ceroid Lipfuscinosis
Species: Homo sapiens
Database: DisGeNET, all sources
UMLS: C0022340
Class: Disease or Syndrome

Score 0.3 or more (5):
- TPP1 (tripeptidyl peptidase 1)
- CLN6 (CLN6 transmembrane ER protein)
- CLN3 (CLN3 lysosomal/endosomal transmembrane protein, battenin)
- MFSD8 (major facilitator superfamily domain containing 8)
- ATP13A2 (ATPase cation transporting 13A2)

Score 0.1 to 0.3 (6):
CLN5, CLN8, PPT1, CLCN3, CLCN6, CTSD

Score below 0.1, mostly text-mined (8):
NUCLEOLIN, ATP5MC1, AAVS1, NEFL, TPP2, TTPA, CPQ, ACD
